microRNA set: CUCUCCG
Species: Sus scrofa
Database: miEAA, miRBase Seed family mature

microRNAs (1):
- ssc-miR-7142-5p
